Organism: Gallus gallus
Source: miRDB v6.0
Method: targets predicted by MirTarget, scored from 50 to 100; a score above 80 is most likely real

Predicted targets, score 80 to 90 (153):
AATF, ADAMTS15, ANK3, ARID2, ARMH4, ARSA, ASB10, ATRNL1, BEND5, BLOC1S5, BRWD3, C15orf62, C3orf18, CACNB2, CAMK2D, CCSAP, CDC14B, CLCN6, CNGA1, CNNM2, COMMD10, CRY2, CSPG4B, D2HGDH, DCT,
DCUN1D1, DDX49, DENND5A, DGKQ, DIXDC1, DPF3, EHD3, EMC8, FAM120C, FAM171B, FBXL20, FBXW7, FOXK1, GABRA2, GDF2, GHRH, GOLPH3, GPR12, HDIP1, IKBKB, IKZF2, ING3, INSIG2, KCNK9, KERA,
KIAA0930, KIF21B, KLHL15, KRT7, KSR2, L3MBTL4, LCOR, LIPA, LRRCC1, LYAR, MAL, MAP2, MAP3K9, MET, MIS18A, MMP16, MNT, MYDGF, NIPAL2, NOS1, NR4A2, NR6A1, NRP2, NSMF, NUBP2,
OLAH, PCSK5, PHAX, PHC3, PHRF1, PI4K2B, PIK3C3, PJA2, PLCE1, PLD1, PLEKHD1, PLXDC2, PNLDC1, PNPLA4, POU2F1, PPARGC1A, PPIF, PRKAR2A, PRKG1, PTAR1, PURG, RAB39B, RABEP1, RBM20, RC3H1,
RGCCL, RGS13, RNF114, RNF168, RRM2B, SCN2B, SDF2L1, SEC24C, SEPTIN11, SH3PXD2A, SLC1A2, SLC25A32, SLC30A10, SLC4A4, SLC6A11, SMIM15, SNAP23, SNX4, SORL1, SPATA13, SPRYD3, STAG1, STK11IP, STK4, STRN,
STRN3, SYT11, TASOR, THOC2, TMEM161B, TMEM33, TMOD2, TOLLIP, TP53BP1, TPD52L2, TRAPPC9, TRMT9B, TSNARE1, U2SURP, UBLCP1, UBXN7, UGGT1, VAPB, VAV3, WRNIP1, YME1L1, ZBTB41, ZC3H6, ZDHHC23, ZFHX3,
ZMAT4, ZNF346, ZNF608

Predicted targets, score 90 to 100 (76):
- ADGRL2 (adhesion G protein-coupled receptor L2)
- AP1G1 (adaptor related protein complex 1 gamma 1 subunit)
- ARF4 (ADP ribosylation factor 4)
- ASB1 (ankyrin repeat and SOCS box containing 1)
- ATP2A2 (ATPase sarcoplasmic/endoplasmic reticulum Ca2+ transporting 2)
- ATP2B1 (ATPase plasma membrane Ca2+ transporting 1)
- BAG5 (BAG cochaperone 5)
- BEND4 (BEN domain containing 4)
- BICD2 (BICD cargo adaptor 2)
- BICDL1 (BICD family like cargo adaptor 1)
- BNIP3 (BCL2 interacting protein 3)
- BTAF1 (B-TFIID TATA-box binding protein associated factor 1)
- C16orf52 (C16orf52 homolog)
- C2H9ORF30 (chromosome 2 open reading frame, human C9orf30)
- CAMSAP1 (calmodulin regulated spectrin associated protein 1)
- CCBE1 (collagen and calcium binding EGF domains 1)
- CD69L (CD69 molecule like)
- CDK6 (cyclin dependent kinase 6)
- COL11A1 (collagen type XI alpha 1 chain)
- CUL2 (cullin 2)
- DCDC2 (doublecortin domain containing 2)
- DEK (DEK proto-oncogene)
- DGKD (diacylglycerol kinase delta)
- DKC1 (dyskerin pseudouridine synthase 1)
- DLL1 (delta like canonical Notch ligand 1)
- DPAGT1 (dolichyl-phosphate N-acetylglucosaminephosphotransferase 1)
- DYL1 (dynein light chain 1 cytoplasmic)
- ELK4 (ELK4, ETS transcription factor)
- FAM117B (family with sequence similarity 117 member B)
- FBXL14 (F-box and leucine rich repeat protein 14)
- FBXO48 (F-box protein 48)
- FGF19 (fibroblast growth factor 19)
- FIGN (fidgetin, microtubule severing factor)
- FUNDC1 (FUN14 domain containing 1)
- GART (phosphoribosylglycinamide formyltransferase, phosphoribosylglycinamide synthetase, phosphoribosylaminoimidazole synthetase)
- GNS (glucosamine (N-acetyl)-6-sulfatase)
- HIPK3 (homeodomain interacting protein kinase 3)
- IQSEC3 (IQ motif and Sec7 domain 3)
- JPH1 (junctophilin 1)
- KDM4A (lysine demethylase 4A)
- KDM4C (lysine demethylase 4C)
- KIAA1958 (KIAA1958)
- KLHL26 (kelch like family member 26)
- LOC107051846 (uncharacterized LOC107051846)
- LRP1B (LDL receptor related protein 1B)
- MIGA2 (mitoguardin 2)
- MKL1 (megakaryoblastic leukemia (translocation) 1)
- NAA15 (N(alpha)-acetyltransferase 15, NatA auxiliary subunit)
- NOBOX (NOBOX oogenesis homeobox)
- NOL12 (nucleolar protein 12)
- NTRK2 (neurotrophic receptor tyrosine kinase 2)
- PAK3 (p21 (RAC1) activated kinase 3)
- PCDH17 (protocadherin 17)
- PDXP (pyridoxal phosphatase)
- PFKFB3 (6-phosphofructo-2-kinase/fructose-2,6-biphosphatase 3)
- PFKFB4 (6-phosphofructo-2-kinase/fructose-2,6-biphosphatase 4)
- PHF20L1 (PHD finger protein 20 like 1)
- PNKD (paroxysmal nonkinesigenic dyskinesia)
- RAB8A (RAB8A, member RAS oncogene family)
- RGS9 (regulator of G-protein signaling 9)
- SGK3 (serum/glucocorticoid regulated kinase family, member 3)
- SLC45A4 (solute carrier family 45 member 4)
- SOS2 (SOS Ras/Rho guanine nucleotide exchange factor 2)
- SRPK1 (SRSF protein kinase 1)
- SRSF10 (serine/arginine-rich splicing factor 10)
- TBC1D4 (TBC1 domain family member 4)
- TMEM245 (transmembrane protein 245)
- TNPO1 (transportin 1)
- TRIM66 (tripartite motif containing 66)
- UBFD1 (ubiquitin family domain containing 1)
- USP31 (ubiquitin specific peptidase 31)
- VSTM4 (V-set and transmembrane domain containing 4)
- WAPL (WAPL cohesin release factor)
- WBP4 (WW domain binding protein 4)
- WDTC1 (WD and tetratricopeptide repeats 1)
- XKR6 (XK related 6)

Transcript models since retired from RefSeq, score 80 or more (87):
- XM_015297558
- XM_015289112
- XM_015276999
- XM_015290911
- XM_015280698
- XM_015290534
- XM_015286924
- XM_015278182
- XM_015297746
- XM_015291966
- XM_015297072
- XM_015278708
- XM_015291967
- XM_015290536
- XM_015299217
- XM_015298118
- XM_414938
- XM_015292281
- XM_015294874
- XM_015299235
- XM_015290540
- XM_015275365
- XM_015286922
- XM_015290538
- XM_015276955
- XM_015278297
- XM_004949235
- XM_015283699
- XM_015283863
- XM_015281988
- XM_015293641
- XM_422589
- XM_015293232
- XM_015285483
- XM_015282141
- XM_015289101
- XM_015290541
- XM_015275946
- XM_015285441
- XM_015290537
- XM_015283951
- XM_015285721
- XM_004937551
- XM_015292292
- XM_015273997
- XM_015290539
- XM_015290532
- XM_015281989
- XM_015285442
- XM_004940831
- XM_004936544
- XM_015286718
- XM_015273987
- XM_015283444
- XM_015278183
- XM_015273653
- XM_004937554
- XM_004947920
- XM_015300025
- XM_001233497
- XM_015281819
- XM_015275266
- XM_004949695
- NM_204666
- XM_015278625
- XM_015286992
- XM_004949080
- XM_413805
- XM_015290535
- XM_004941832
- XM_417224
- XM_015286990
- XM_004936975
- XM_015286994
- XM_015292286
- XM_015294875
- XM_015283435
- XM_004942651
- XM_015282470
- XM_015286995
- XM_015283950
- XM_015299230
- XM_004942686
- XM_015275265
- XM_015277127
- XM_015282469
- XM_015276826

microRNA: gga-miR-1625-3p
